Disease: Ductal Carcinoma
Species: Homo sapiens
Database: DisGeNET, curated associations
UMLS: C1176475
Class: Neoplastic Process

Associated genes (11):
- TP53 (tumor protein p53): score 0.40; CTD; 1 papers
- CDH1 (cadherin 1): score 0.36; CTD; 1 papers
- PTEN (phosphatase and tensin homolog): score 0.33; CTD; 1 papers
- CA9 (carbonic anhydrase 9): score 0.32; CTD; 1 papers
- MYC (MYC proto-oncogene, bHLH transcription factor): score 0.32; CTD; 1 papers
- BCAR1 (BCAR1 scaffold protein, Cas family member): score 0.31; CTD; 1 papers
- HIF1A (hypoxia inducible factor 1 subunit alpha): score 0.30; CTD; 1 papers
- FOXA1 (forkhead box A1): score 0.30; CTD; 1 papers
- SLC2A1 (solute carrier family 2 member 1): score 0.30; CTD; 1 papers
- STAT5A (signal transducer and activator of transcription 5A): score 0.30; CTD; 1 papers
- SPOP (speckle type BTB/POZ protein): score 0.30; CTD; 1 papers
